# EGR3 (early growth response 3)

Organism: Homo sapiens
Source: ChEA3 tissue library, heart
Content: genes co-expressed with the factor in samples of this tissue

Co-expressed genes (300):
ZNF10, GJB4, SNRPCP3, VDAC1P5, RP11-889L3.1, PF4V1, REDIC1, PARP1P1, LAT2, MGAT5B, CPB1, RGS11, CCDC162P, CTD-2369P2.10, ZNF20, IRAG2, TSPAN10, NRG2, PINX1, CCDC149, LGR6, CSTPP1, TMEM119, MAD2L1BP, PRPS2,
NCBP2AS2, ZNF667, TRDMT1, KIAA1549, FUNDC1, DEDD2, CYP20A1, BROX, SVIP, ZNF335, RUNDC1, RFC2, LSAMP, DOLPP1, NCK2, ZNF175, RPUSD3, DNAAF5, PIP4K2A, PNPT1, SCLT1, BRCA1, TRIM41, CEP120, UXS1,
LRP2BP, MYLIP, IMPA2, FBXL4, ZNF641, MINK1, PLEKHG4B, TMEM168, EFNA5, H2AC18, PDCD5, MCU, CMIP, RNF220, MRPL4, REV1, MED16, WDR41, LEPR, KLHL25, BRD9, EMC3, GTF3C5, NSRP1, AC240274.1,
WASF1, STK4, ST3GAL6, ARHGAP10, RGS18, ATF7, UBE2E3, TRIP11, H2BC4, SH3BGRL, PDCD4, PPM1L, MTND5P10, STAU2, TSPAN14, UPF1, GNG11, EIF2AK2, PPBP, AC113404.1, NEDD8, PTPRJ, NRAS, FYTTD1, FNDC3A,
SENP3, C5orf24, BCAP29, FTH1P2, EMC1, GAN, ITFG1, BTBD2, KNL1, ITGB3, FNIP2, HMBOX1, F13A1, PGRMC1, HYCC1, KIF2A, HSPA6, HNRNPUL2-BSCL2, DMTN, G3BP1, SPNS1, MAP3K7CL, DOCK8, GPR22, YIPF4,
CAVIN2, BIRC5, ALMS1, CLOCK, STX11, SLC25A25, OST4, RSAD2, TAB2, BEX3, OSM, SNX20, NFKBID, RTN4RL2, CHRNB2, SEC14L4, RGSL1, NMUR2, KRT8P50, HSPA8P5, RBP5, FPR2, NWD1, RP11-482L11.1, ADAMTS17,
GOLM2P1, MUCL1, HDGFL1, SLC25A1P1, FAM170A, VN1R64P, OR2T34, CYP4F22, RP11-510M2.4, GPR88, SYCN, KRT8P34, OR10G9, KRT8P37, GPR32, DBX1, RP4-673D20.3, RP11-209D20.2, FEN1P1, KRT8P13, AC009120.8, KRT83, KRT8P21, OR2T3, RP11-359P18.7,
OR5M7P, RP11-146F11.3, MARK2P17, CALHM4, AC018442.1, MCHR1, DRC1, KRT8P42, WDR87, RP11-578F21.4, RPL23AP75, FKBP1C, TAGAP, COL6A5, GLRA4, RP11-713H12.2, MIA2, WNT4, LBX2, ZNF596, RP11-334L9.1, FAM186B, SLC10A6, TRPM8, GP1BA,
SLC7A4, AMER2, SH2D4B, BSN, TLCD3B, ADAMTS7P3, ESPNL, FAM227B, BANK1, SLAMF6, HOXA11, OPRK1, DHRS2, ZNF239, TESK2, TTLL10, TTLL11, RGL4, RPH3AL, SORCS2, ZNF177, PTPN6, ELMOD1, HTN1, RPSAP52,
CYP4F29P, ABHD1, FOXD1, FKBP1A, SLC6A20, PTPRN2, GPBP1L1, WDFY4, C7orf25, TRPV3, TUBA4A, SPATA33, PPP1R1B, F2, ALOX5AP, PACC1, RAB6A, GLB1L3, MC1R, FIGNL2, SLC13A3, RSKR, TPX2, SLC14A2, CYP27C1,
PABPC5, SYK, RNF19B, HOMER2, CTNNA2, STK31, GMEB2, RGS2, APBA1, DPY19L2P3, CCHCR1, QTRT2, LRRC8C, GRID2, ZNF350, FAM78A, ZNF584, BIN2, THSD1, DNALI1, IDH3B, SALL4P5, SLC35E2A, LRAT, EGR2,
F11R, SLC35D4, SELE, TMEM200C, KXD1, H2AZ2, NACAD, ZNF112, NFIL3, EGR1, KRT8P46, ZMIZ2, NCR3LG1, CUX2, DNM1L, WDR72, MRPS5, H4C1, RIC3, TMEM218, STPG1, PRKCD, AGPAT3, SH3BP4, EVC2
